KDM5D
Homo sapiens, miEAA, miRTarBase mature

microRNAs (2):
- hsa-miR-26b-5p
- hsa-miR-335-5p
